Gene list: PMC4380073 F2
Species: Homo sapiens
Database: Enrichr library PFOCR Pathways 2023
Study: PMC4380073
Set type: genes read from a pathway figure of a published paper
Resource: https://pfocr.wikipathways.org/

Genes (14):
AKT2, BRAF, ERBB2, ERBB3, HRAS, IGF1R, KRAS, MAPK10, MTOR, NF2, NRAS, PIK3CA, RAC1, RAF1
